Organism: Homo sapiens
Source: Probes & Drugs

Targets (4):
- CDK8 (cyclin dependent kinase 8): biochemical pActivity 8.14
- CDK19 (cyclin dependent kinase 19): biochemical pActivity 8.59
- CCNC (cyclin C): biochemical pActivity 8.14
- PBK (PDZ binding kinase): inhibitor; biochemical pActivity 5.81

Compound: CCT251921
